Organism: Homo sapiens
Source: Probes & Drugs

Targets (9):
- ALDH1A1 (aldehyde dehydrogenase 1 family member A1): biochemical pActivity 4.4
- ATM (ATM serine/threonine kinase): biochemical pActivity 5.4
- FBXO3 (F-box protein 3): biochemical pActivity 5.1
- IMPA1 (inositol monophosphatase 1): biochemical pActivity 5.3
- KDM4E (lysine demethylase 4E): biochemical pActivity 4.55
- LMNA (lamin A/C): biochemical pActivity 5.0
- NPSR1 (neuropeptide S receptor 1): biochemical pActivity 4.8
- RORC (RAR related orphan receptor C): biochemical pActivity 4.5
- TSHR (thyroid stimulating hormone receptor): biochemical pActivity 4.5

Compound: PD231513
